DCAF13
Homo sapiens, miEAA, miRTarBase mature

microRNAs (2):
- hsa-miR-16-5p
- hsa-miR-149-5p
